Organism: Mus musculus
Source: miEAA, GO Annotations indirect mature

microRNAs (1):
mmu-miR-124-3p

microRNA set: lysobisphosphatidic acid metabolic process (GO:2001311)
